Relations of Homo sapiens NSUN7 in curated interaction databases, through Pathway Commons

NSUN7 interacts with PRKN (BioGRID) [PMID 35256949]; PTPN6 (IntAct/BioGRID) [PMID 26186194, 28514442, 33961781]; SEMG1 (IntAct/BioGRID) [PMID 26186194, 28514442, 33961781]; TRIM55 (BioGRID) [PMID 31391242]; TRIM63 (BioGRID) [PMID 31391242]; VHL (BioGRID) [PMID 35205757].